H3K4me3_Colon Smooth Muscle (part 3 of 3)
Homo sapiens, Harmonizome dataset Roadmap Epigenomics Histone Modification Site Profiles

Set type: histone modification site profile
Association: gene-histone modification site profile associations by modification of histone near gene in cell or tissue
Measurement: histone DNA-binding by ChIP-seq

Genes, continued:
ALPK2, PPP1R3G, ARL6, MTIF2, MRPS27, ATG14, SCNN1G, PIN4, FBXW9, ACSL1, TMEM171, SS18L1, DNAJC27, TRIM35, NUDT16, VPS35, SMIM15, GPR83, USP9X, SHISA8, SLC29A2, TNFSF9, BLVRB, MIR4651, PARD6A,
FKBP11, SUGP2, SCFD1, TMEM258, STARD7, PRR13, GTF2H2C_2, CA5B, ETNPPL, CDK5RAP3, MIR9-3, MAGEH1, PRELID1, ECHS1, STAG3L4, RETSAT, CAPN10, PPHLN1, KIAA0586, CA14, DAP, RPL15, JMJD4, HTR7P1, SEC14L5,
CMC4, PSMC4, YTHDC2, SIRT5, AP1S1, ANKFY1, LAMTOR2, CBFA2T2, TMED2, PI4K2B, TRABD2A, AKAP5, EGFEM1P, NDC1, GCC2, LONRF1, POLE, GRIK1, COA4, BAIAP2L1, SUCLG1, NSMF, SLC10A6, TMPO, SCML1,
YIPF1, KCTD13, SAMD5, RPSA, LOC100132356, CREB3L4, XBP1, TTLL6, VPS4B, TMEM38B, PMS2P5, SPAG7, NRG3, PIGP, RAET1K, PEX3, KLHDC9, RRP9, CCDC38, NIF3L1, POP4, CACHD1, FAHD1, MRPS15, LOC644554,
TMX2, CCNB1IP1, RPL26, DYNLRB2, MED28, DIMT1, UROD, NMT2, MIS18BP1, EOMES, TSGA10, COX4I1, ZNF70, DNAL1, GINM1, IL17RB, MSANTD2, PLCB4, COL5A3, SLC38A12, ALDOA, RNMT, BTN3A2, SLAIN1, KPTN,
MIF, BBS1, NDUFA9, MIR1292, SRP14, TMEM150A, FAM3A, KIFC3, URGCP-MRPS24, COPS7A, TMA16, TVP23C-CDRT4, DRC9, EGR3, BPNT1, TTPA, FSAF1, ZNF222, OBI1, SLCO4C1, DLGAP5, GRK4, NKAPD1, ZNF785, POLD2,
TMEM33, LOC100288181, SLC25A5, SMG7-AS1, ADCY1, PKP2, TPTE2P1, CAMTA2, HACD3, LIN28B, DENND1C, MRTFA, STAG1, CTH, TEAD4, C19orf47, DHX30, HELQ, QRSL1, LOC730101, HSD17B4, SLC25A35, DNAAF10, MAGOH, SLFN12,
LOC100287042, HYAL3, RBM7, CDK18, NF2, SAP18, ARHGEF2, ASB1, DISP2, TBXT, MDK, MOB1B, CLCN5, GAP43, NIPSNAP3B, ENKD1, CDHR1, JOSD2, ENPEP, SEMA4F, MIR4783, QTGAL, LOH12CR2, CEP104, KIAA0319,
SH2D5, CNTNAP2, MIR320A, TMCO1, CROT, AGGF1, HSPA12A, MBD4, CD99L2, PCOLCE2, RPL9, FBXO45, LARGE1, ANKRD63, HTR2C, RINT1, TGM2, FMC1, PDCD5, DMRTA2, DPY19L2P2, JRKL, ZNF165, LOC728084, EIF3G,
SURF1, ISYNA1, KANSL2, ZNF566, ACTL6A, MYO5B, DCAF6, TMEM61, H2AZ2, TTLL13, RCN2, MIS12, NECAB3, OXSM, BCL2L12, LOXL4, DNAJC24, ATG3, NFE2L1, GAS1, PMM2, SPESP1, CPSF2, PLPPR5, PDIK1L,
CDKN3, AQP3, NAP1L3, RAB15, CCDC62, NEMF, PRMT9, LOC286189, NIPAL1, CCDC138, CUTC, DOCK1, ADAM5, ZNF658, GIMAP5, RANGRF, DNMT3A, TGIF1, DSCC1, NUDT21, ATAD3A, P2RY6, FN3K, FOXQ1, MKRN2,
GPKOW, SLC7A4, KIAA0825, DKK1, PABPC1L, DMWD, IRAK1, TIAM1, COX16, RPS26, DPP6, GNPAT, RHOT1, CC2D2B, ETV4, SCARF2, FABP3, MMP15, CAST, SCD, PAX2, TDRKH, PRORP, ZNF132, SNORD55,
LIF, NECAP1, PRKAR1B, AIG1, TCP11L2, RSPH14, CLMN, WIF1, AFG3L1P, DDX6, TSSK3, TTC14, SMARCD1, RAD9B, SNX8, TRIM14, ASB6, STX12, BCO2, BTBD2, DDX11, MISO1, RRP7BP, RIDA, LOC728392,
ADRA2A, DENND11, DCLRE1A, PIK3R2, RNF139, CENPU, TRPT1, WDR54, POMT2, FAM124A, SLC25A6, CACFD1, SPATA6L, LOC220729, LOC100130950, ZNF257, C19orf25, LCAT, SLC7A3, PPP1R21, ATP5F1D, TCOF1, NUB1, CENPH, SORT1,
MT3, RPS12, DCPH1, ZNF557, CCND1, MOCS1, AKAP9, PRKCD, FAM171A2, PAFAH2, METTL9, SCN5A, LOC100506314, SUMF1, GABRA2, BEND6, CDKN2B, FADS6, LOC100134368, NPFFR1, MYCBPAP, TMEM222, PXMP4, TMEM52, ASF1B,
NDUFA1, OXGR1, TMEM39B, PON3, BORA, ACAD9, C12orf43, EIF3K, SNX17, KANK1, SUGP1, TSHZ1, PTCHD1, ZSCAN30, PCSK7, PKMYT1, MCTS2, KIF26B, MDM2, NXNL2, SLC16A12, TTF2, RNF180, DCTN5, CAP2,
BLOC1S2, TIFA, PTPRJ, AFG1L, RUNX2, SLC9A7, ZFC3H1, RMND5B, ENTPD2, CHP2, GPATCH2, ASPSCR1, UVSSA, SEPTIN6, NCKIPSD, COX19, TFRC, NEDD1, STIM2, SETD4, FBXO42, DROSHA, KCNS2, DXO, SELENON,
GARIN5A, TRIM62, KNOP1, RNF32-DT, NSMCE3, ARHGAP5, LINC03042, SNORA71D, ZNF230, AIMP2, GIMAP2, GYS1, NDUFA3, MRPL24, TTLL5, RAB20, TRAIP, RABGGTA, AAGAB, AP5Z1, PEBP4, ZNF630, OAS3, GPD1, PDE1A,
ITGA2, ACAT2, DDX11L2, CREB3L1, EMB, MAPK4, LOC100288974, ZNF789, LRRFIP2, PATL1, BDKRB1, SMYD5, PFN4, PIK3R5, INTS3, AP3B1, VSNL1, FOXE1, ZNF738, LOC728024, ZNF398, SETDB2, SLC36A4, ZC2HC1A, TMED1,
SLC25A21, ALDH1A2, SASS6, GTPBP4, RALY, LOC100288069, PIK3CG, GLRX, LOC392232, PEF1, NAP1L2, MICAL1, IBA57, EIF3B, ZFAND1, SPIN1, UBE2V2, RPL23AP82, AGMAT, ETFDH, STAMBP, H4C3, GALNS, SEH1L, PTPRO,
DOK4, WT1-AS, LDHD, SPTBN5, CEP72, DMAC2, SLC25A14, IDE, NR4A2, PMS2P3, BTBD9, BORCS7, TMEM117, MIR4665, STRAP, MUTYH, FKBP14, CDC123, ZC3HC1, SNHG9, SH3BGR, TRIM69, FOXN3, PENK, SPG11,
ZNF747, GOSR1, CEMIP, CCM2, LINC00685, VAC14, SCFD2, LPCAT4, C5orf63, AMDHD1, EPB41L4A, CDC50B, GSAP, TCF7, WDFY3-AS2, TUBA1B, ME2, TOPBP1, VAPB, FBXW2, SPATA24, RPP30, C1RL, ARB2A, NPLOC4,
GFUS, SCN4B, MTM1, BRCC3, SNRPE, ORC5, POLD1, SNORA16A, PSMC3IP, TRAM1L1, NUDT11, TRAPPC13, MBD3, IFT70B, LINC00482, GSTO2, DTX3L, MPI, SGCE, USP49, DUSP26, ZBTB47, BMF, TGFBR1, CIB2,
C4orf46, PFKL, PUS7, TMUB2, ZNF286B, SORL1, MICOS10-NBL1, GTF3C3, NUP93, NDUFV3, TBK1, PSMD10, DHX40, PAPOLA, ANOS1, TRMU, COQ9, YME1L1, SLC20A1, ZNF620, SNHG11, SLCO3A1, VPS39, ING2, PLA2R1,
GRPEL2, RIBC2, MRPS9, CCDC191, TERF2, AFTPH, CCDC15, ST8SIA5, NBR1, NOP56, TM6SF2, NIPSNAP2, TEP1, PSMD7, CCDC83, ADCK2, TMEM169, CEP57, SYMPK, MIR638, MOXD1, NQO1, DEPDC1, NCBP2, TTC29,
TBC1D14, AVPR2, ERLEC1, IFI44L, FAM24B, HINFP, PDE4B, ZSCAN2, PCSK1, SLC16A13, MT2A, SMUG1, ANKLE2, CXCR4, HSDL1, BICD1, TACR1, CASP2, CACNB1, CBX2, MRPL45P2, POLI, NUBP2, HTR1E, MYO18A,
TXNDC16, TEN1-CDK3, ERI2, DPY19L2, HIGD2A, TONSL, BCAT2, RPL39L, TOLLIP, RGS11, KIF2C, ZMYM6, STARD8, CCDC170, RPA1, TRIM37, RBM26, ZGPAT, DHFR, RXFP3, LUZP2, SRSF2, YTHDF1, CGN, PLCXD3,
ACADL, EXOC5, POMC, NAA60, ING3, FANCA, FAAH, LOC100507564, STRADA, ST6GALNAC5, ZNF214, EPHX4, MIR3665, RPS6KB1, ICOSLG, RNF170, MIR1470, ERCC1, TMEM220, GNL3L, GTSE1, ACLY, EEF1E1-BLOC1S5, KDM5B, SF3B2,
PRP4K, PRPS1, CNDP2, HPS5, PNPLA4, LOC391322, VMA22, STX6, NME4, SEPTIN7P2, SDHAF4, RGS7, LOC100130451, MTRFR, DEMA1, CIMAP3, CFDP1, PRKAG1, GFER, POLE3, NOCT, MANF, ZNF121, OGFOD3, CHERP,
NDUFS3, SPINT1, DCBLD2, PCNT, CACNA1D, RAB1B, CEP162, RCE1, HADH, IRGQ, NR1D1, CTDSPL, ZNF845, ZNF267, ZNF251, RTN1, AGO1, TMEM54, GOLGA1, TMEM234, ZKSCAN7, TTC8, DUSP18, SCAF4, MIR933,
SERPINB8, ADA, SDHAP1, SEPHS1, PDSS2, NTN4, IRAG2, BCAN, TENT5D, TUSC2, CAGE1, TRIP4, GCFC2, RPF2, PHIP, STAU2, MARK1, FGF14-IT1, GLE1, CERKL, PDK1, DNAJC18, USPL1, CMPK2, TMTC4,
RUNDC3B, SCPEP1, COMMD3-BMI1, TMEM198, MELK, QPCT, RNF141, ZNF266, LMAN1, SNORA14B, CSGALNACT2, F5, PWP1, YY1AP1, THAP1, PRPF19, USP35, GEMIN6, PRKAB1, PRR7, ROBO3, CDC6, RNF31, CFAP57, UPF3B,
KTN1, NENF, AAMP, ERICH1, ERCC4, WDR89, ESRRA, ANP32B, ZDHHC24, ZFP90, C1D, TPST2, H2BC21, CATSPERT, SNORA7A, EPG5, ATP9A, KDM4D, CAB39L, TNK1, ANKRD29, CKMT2, NTAN1, HIRA, ZNF321P,
AGBL4, FANCB, LNP1, NOD1, SLC27A6, ISCU, ARMH4, XPO6, NXT1, SLC16A4, CPSF1, ZNHIT1, SMIM11, PAAF1, CENPQ, AMACR, PIK3AP1, SLC25A5-AS1, P3H4, PDAP1, PRSS30P, BRAF, CLPB, STXBP5, SERP1,
PARP16, CFAP92, MIR1469, VPS29, LCMT1, XRCC1, COL4A4, LOC728819, TNFAIP8, SNX29, BCAS3, PYGO2, DISC1, FBXL6, PYCARD, TMEM120B, BIN3, LDLRAD3, SCLT1, LIPA, TRAPPC10, APIP, TRMT10A, MED14, BORCS7-ASMT,
EDF1, TPRG1L, STAM2, BSN, SOCS5, EPHA6, DALRD3, RPS6KA5, DUSP4, SYNJ2, GALC, ST7-AS1, VANGL1, UBE2L6, INMT-MINDY4, C5orf15, SLC2A14, TPK1, PIP4K2B, PRDX6, L3HYPDH, TNS3, PMS1, ZNF670, TPGS1,
MARVELD3, RAPGEF3, N4BP3, NR3C1, PLPP4, RAPGEF2, CENATAC, MCM3AP, ZNF490, ZCCHC12, HPRT1, HNRNPUL2-BSCL2, SMTNL2, SLC15A1, H2BC14, DDX20, SUPT4H1, IL10RB, ZC3H18, STARD13, SLC1A3, DPY19L4, TTLL12, HES4, MIR155HG,
SLC6A1, NAPRT, CLSTN3, RASGRF2, MMS22L, DPYS, FCSK, ANKRD17, NFKBIB, LPAR2, FASTKD3, RAD54L, OASL, WDR19, KIFAP3, NGLY1, CDCA4, GPT2, MED6, POLQ, GDF7, PLAG1, RER1, SEPSECS, POM121,
WFIKKN2, TMEM273, PXT1, TLR6, LOC652276, MYRF, NOL4, KMT5B, FUCA1, APOO, CYBA, PEX26, OTULIN, TPMT, TICAM2, PHF11, DBT, LETM1, ZBTB5, ACHE, NDST4, ZNF726, JPH1, LDB3, MVB12B,
SNAP29, HES2, PPP6R2, KIAA0513, YEATS4, RBM12B-AS1, NOLC1, PRMT6, COA5, UBR4, TMSB15B, FAM47E-STBD1, TEKT2, FRAS1, CADM4, MAGEF1, IDH3B, NPPC, SLC50A1, KIF16B, LOC100289361, PRPF31, LAYN, SPG7, GLDN,
TIMCC, PI4KA, ARFGAP2, RASGRP1, PAQR5, GRM8, GNPNAT1, THOC1, RARS1, ARHGEF28, THAP2, NPHP4, PABPC1, C1orf122, LXN, MIR365A, P4HA3, ZSWIM2, SH3GL2, POLR2K, ZFAND4, DAPK2, SLC1A1, WDR93, ACOX1,
CDH24, ATP13A2, USP4, ZNF24, SWAP70, NUDT15, KCNK1, NEIL3, ABHD14A, PHKA2, MGC2889, THYN1, LHX4, RDM1, ACD, DHRS3, JMJD7-PLA2G4B, STX7, CCT2, NT5DC1, APOBEC3C, ANKRD36, ZNF846, UACA, BUD13,
CIAO3, COG6, ADAMTS12, ODAD2, PMS2, MRPL38, SACK1B, FLACC1, NOP9, OGDHL, SPNS1, F2RL1, MIR4322, GORASP1, SEPTIN3, MKNK1, TAF6L, ERCC6L2-AS1, PCNX2, PM20D2, MRPL19, LOC647323, MYNN, GLMN, NGDN,
RAB27B, IRAK2, ZHX2, BOC, CS, SHQ1, GOLGA8A, KDM7A, ZNF414, COPG2, GPR173, C12orf56, RO60, VAMP2, ZFP30, KPNA5, NKX6-2, SCAMP5, REV3L, PRCC, CENPV, SNORD58B, SPEN-AS1, HAUS5, MAPK9,
EGFLAM, DDX10, CABIN1, SNORD75, WASF3, KCNMB2, TMEM217, QNG1, CPXM1, CUX1, CFAP69, PTRH2, RASGEF1B, CWC22, ALDH1L1, LMBR1, ALKBH1, LRRC45, ANAPC15, MRPS11, TLR5, TULP3, SUCLG2, SLC9A8, KCNG3,
SLF1, NEIL2, JKAMP, COL4A2, P2RY8, GUCY2EP, ADAMTSL4, KIAA1549, SCIN, MIR4497, NXPH4, ZNG1C, RBKS, INTS4, SULT1A1, CHAMP1, TIMM10, PRKACA, KCNC4, TTLL4, AP1M1, OGFOD1, LRRC1, MIR2110, PSMB8,
CBY1, ZNF761, TCEANC, PLEK2, TMEM50A, YIPF4, LOC100507462, PTPRD, GALNTL6, PAOX, CCT3, H2BC18, MCPH1, IRX1, ORC6, CD58, SCUBE3, SPSB3, HPGD, ASH1L, CH25H, SSNA1, BLZF1, DRC11, ATAD1,
CYP39A1, HMGCS1, ITPRIP, AVL9, DISP3, INPP5F, LSM5, DNM3, DNAJC10, ANAPC2, PIAS3, RTF1, MFSD8, SLC39A8, HS2ST1, RMND1, INGX, MIR718, SIX6, PARP3, CSF2RB, ZNF22, HOMEZ, IFI27, MCC,
NQO2, ZYX, H2BC10, ZNG1B, SGTB, PHTF1, KLF3, KDM2A, NUDT7, STAT3, ZNF324, ZNF181, SLC12A2, TPR, CEP170, ZNF83, SLC25A12, BBLN, ZBTB2, ATP6V1C2, IL12A, GSTM1, ACTR10, PUS1, GRAMD1A,
CCDC184, GPN1, ACYP2, ACSS3, BTRC, ARFRP1, GKAP1, SHISA5, ZBTB48, INSYN2A, MSH2, SGIP1, SAMM50, CCKBR, SNORD77, TMEM44, ZNF585A, PRMT7, YBX1, USE1, B4GALT6, ELP1, NOL9, DBX2, CR2,
XRCC5, FEM1A, HEBP2, BRMS1L, KRAS, TPPP, MKKS, ERCC6, SLC12A8, MREG, RFK, DENND2B, BIRC5, OXA1L, SCGB1A1, TRIP6, EMC7, HELB, PHKA1, WIPF3, HP1BP3, EP400P1, AARS2, ZNF496, TSEN2,
LSM10, ANKRD35, ANPEP, LSS, SNORD104, SYCP2L, TNPO3, VPS72, APAF1, ADAMTS16, TOMM40, CCS, OSCP1, IL3RA, CHPF2, ARHGEF18, LINC00265, TSPAN33, CCDC43, NT5C1A, ZNF781, USP18, QRFPR, SPSB4, DPH5,
WDR7, TSHZ3, CRELD2, CFAP251, SGO1, BATF2, KCNK4, OSBPL7, ZNF497, CDC27, CCDC3, TUBB4B, OXLD1, DHCR7, AHI1-DT, SLC35D4, VPS35L, LOC440434, CHMP4A, RPRD1B, RYK, ARL15, HIGD1A, NDUFS1, MME,
RFT1, ARHGAP12, UQCR11, FAM218A, LPCAT2, ZNF786, GLMP, HNRNPUL2, PLK1, COLGALT1, RUSC2, AARSD1, CFAP100, GNAI3, NME6, C21orf91, DUSP23, KIF19, PDGFRL, HMGA2, PREB, MATN3, GOLGA5, RPS10-NUDT3, MRPS18C,
NMUR1, EPHB3, DUSP22, STRIP1, BRF2, SPTY2D1, CFAP119, RIPK2, TOR1B, ALDH5A1, POLR1B, CERT1, NAA80, SF3B3, RASL10B, CDKL2, MYO6, GAN, UQCRC1, ARNT2, SDHAP3, ADARB1, ACER2, CFAP144, MATK,
LIG4, TMEM25, LOC150776, OSBPL2, SGTA, PDHA1, ZKSCAN1, H2BP1, DTWD2, ZNF430, KPNA2, NRGN, LOC439994, SSU72, RBAK-RBAKDN, PSMD13, MOGAT1, ARPIN-AP3S2, POP1, SYT2, LYPD6, PPP2R3C, SPAG16, ESR2, MIR4787,
ZNF670-ZNF695, PEMT, VLDLR, MTHFD2L, GTPBP10, PTGS2, NFYB, MYD88, MOB1A, KCTD7, FASTKD4, CHCHD5, MIR4449, OPHN1, GREB1L, FLJ22184, CMTM2, NFYC, CITED1, ANAPC16, RFNG, GPRASP3, DHRS4L1, ME1, MRRF,
GGTA1P, EXOSC3, RAP1GAP, RUNDC3A, AXIN1, ATF2, COPE, AUNIP, TACO1, KHDC1, PARP9, ZNF804B, COL23A1, KTN1-AS1, WWC2, PAICS, SLBP, MRPL3, SOD3, ERCC5, PDE4A, ALG8, XPNPEP1, DDX52, LARS2,
GRN, SNX32, MPP1, P2RX5-TAX1BP3, ADH5, CT62, METTL17, ZNF107, ANKHD1-EIF4EBP3, GM2A, MTMR10, RAB4B, BCLAF1, MIA3, METTL2A, SLC9B1, CRAT, FOLH1, HMMR, PIGX, BICRAL, GFPT1, ARHGEF16, APH1B, CASQ1,
BRME1, ALG11, PLCD1, ST20-MTHFS, DNAAF19, ZNF830, CHUK, FREM2, E2F2, WIPF2, TSEN34, IL34, EFHD1, PFKFB4, CSTPP1, IFNAR1, DSG2, AUP1, SAMD1, C1orf52, RAB36, LRRCC1, CDK19, IL7, TMEM147,
INTS12, KLHDC2, AGTPBP1, EMSY, MACIR, ARAP2, ACOT7, PLCXD2, LY6S-AS1, POLRMT, CUEDC2, NICOL1, OPRK1, TMF1, SLC4A8, MAGOHB, MPPE1, M6PR, TIPRL, RPLP0, PCBD2, GAPVD1, ANKRD26, PNPO, PLEKHM3,
LOC100630923, BTN1A1, LRSAM1, ZNF30, PPID, ZNF76, ATMIN, ZNF81, USP32, KCNT2, ANAPC13, RHOV, PHF19, MBOAT1, AMIGO3, H1-10, ZNF646, TRIM23, TMEM237, ETFB, PRDX5, NDUFS5, FAM91A1, LVRN, PPP1R37,
TOMM70, KCNJ3, FAM76A, ZNG1E, NUDT3, TMOD2, CASTOR1, MYRIP, NUMA1, TMEM116, COL4A6, PKN3, CHLSN, PHYHIP, AZIN1, MAIP1, MAU2, GPR150, LCORL, PTGR2, FSIP1, NIT1, INTS10, NUDT17, SPIDR,
LMAN2L, TUT4, ZNF491, PPP1R1C, LARP6, ATXN1, LRRC75B, RXYLT1, PNO1, WT1, MIR596, UQCR10, ANO5, SENP1, PAN3-AS1, VWA5A, C3orf52, CDK5RAP1, KASH5, KRCC1, KLHL27, HCG11, MPP3, HAND2-AS1, SUSD4,
GSTM2, POMT1, SURF4, ORC2, PLBD1, CCNA2, DNAAF6, GTF2H1, GALNT12, COQ3, DDX59, AEBP1, RRN3P3, KLHL22, FSTL5, SLA, FRMPD1, POLL, PTRHD1, UBR7, ZNF804A, KIF4A, MIPEP, IRF4, ZNF595,
CARF, PAN3, SLC25A43, POLR3E, ZNF20, PCDHA13, ADSL, TBC1D9, PTPN23, RAB11FIP4, LAMTOR4, LTN1, GPR161, ZNF69, APEH, CDC42EP5, TK1, SKIC3, DYRK3, JAK3, ZNF239, MIR3621, SYTL4, ALDH6A1, DPH3,
ZNF546, JMJD7, SNORA24, TEK, PPTC7, PAQR9, PRKRIP1, B3GNT4, GINS2, GPATCH4, ITGB3BP, RIPPLY3, SLC2A12, CUL7, SERP2, BAG4, ERICH5, MCEE, RPL28, TMCO4, RBM10, ITGA8, SAP30BP, R3HCC1L, KIDINS220,
RAET1L, ATG13, RBM24, UGDH, WSCD2, COL9A3, CEP83, MAOB, ECD, NEURL1, TBC1D8B, ANXA5, KCNJ8, RNF113A, ALG12, ZNF384, SCNN1B, TXN, BRIX1, NUDT22, ZNF823, MTG1, TEAD2, NOC2L, NRIP2,
EBP, KCNQ3, SLC25A13, GPBAR1, TMEM263, FAM151B, TMEM154, PALM2AKAP2, COQ5, ZFP69, PTBP3, MRPS18A, ATOX1, ST14, HMGCL, PODXL2, TRIM45, MBP, MARK4, FAM184B, UCP1, RECQL5, TPT1, MAP3K9, ZNF707,
TSC1, NUP205, CCDC87, MKS1, HELLS, BTAF1, ODC1, BABAM1, ZNF442, SNORD68, CAMK1D, ZFP28, MFN1, OSGEPL1, NAT10, DEAF1, FAM204A, VCPKMT, ANLN, ZNF204P, TTC23, GNL2, ACTR5, GADL1, MEI1,
POLH, THOC5, KCNIP1, NECTIN3, ORC3, ZBTB18, CCDC150, UBE2C, SIM2, ATP5MK, CCDC92, CYP51A1, LDAH, PEX1, POLR2D, NET1, UXS1, EPHX2, CRYBG1, TPD52L2, NPM3, NDUFB9, KRABD3, MRPS12, TIMM44,
SNORD116-6, CHRNB4, NECAB1, WDR86, CAMK1, NUDT16L2P, IL18BP, TTLL9, TSC22D3, HEATR5A, TMX1, ETFA, GCA, EN1, TMEM67, ARID1A, ZBTB35, LOC344967, RGS22, OTUD7B, STK40, EDEM3, TSPAN8, LGI2, PSRC1,
CCDC88C, HMGXB3, CDC25A, NPHP3, TOMM34, HNRNPA1, OSGIN1, FAM193B, DTNA, NPB, CHAF1B, PTPN18, HSD17B12, CDHR3, C4orf36, KRIT1, ABLIM1, DDX18, MRPL51, KIF23, BNIP3, HIGD2B, UNQ6494, ZNF446, PTK2,
MTX3, SACK1G, EFNA4, CCDC59, ZNF26, BRCA2, ATP6V1G1, C6orf52, DHPS, RFC2, SNHG8, CYB561A3, KIAA0319L, CNR1, CDNF, ZNF519, GPS2, ANGEL1, FBXW8, PWWP2B, VPS50, PPM1J, RHBDD1, PCYT1A, ZNF524,
ZNF385B, PRMT2IP, KIAA1143, PTOV1, SLC26A11, RASA1, CACTIN-AS1, MRPL15, ZNF160, TFAM, WDR20, TGFA, ALG10B, TP53BP2, ATF5, TMEM130, CCDC93, INSIG1, USP46, FEZF1, LOC100130987, FHIP2B, ZNF16, SH3RF1, LRRK1,
MCUR1, TFB1M, FAM162B, RPL27A, FYRD1, RALB, DACH2, SNORA21, CETN3, SOX11, RTKN2, FAM50B, FAM110C, ZFYVE1, LGR5, PRKACB, MIR4767, VTRNA1-1, BATF3, POR, ARFIP2, SLC4A11, VWA8, VRK3, DGAT1,
AGFG2, UPK3A, ASCL1, DNAJC22, GRAMD1C, COLCA1, WDR45, RAB40B, IFT122, PHOSPHO2, TFAP2E, LAMA3, MED11, DDOST, LDAF1, DIPK1A, CPE, RHEBL1, MTFR2, GPATCH11, ZMAT4, GMNC, STX18, PDZD4, PPP4R4,
TYW5, SCN8A, NFE2, C4orf51, CSNK1G1, CYCS, SYNGR1, FAAP100, GON7, MCAT, RAB3C, LY75, RAB9B, EFHC2, CPEB3, PSAT1, ERLIN1, AHCYL2, EXD3, GOLGA7B, EFCAB13, ZC3H6, FAM241B, TNFSF12, GATAD2A,
CDKL5, LYRM9, RANBP1, AMMECR1L, PTH2R, GPR25, SMARCB1, HOPX, ARHGAP5-AS1, AMOT, RNF34, NCOR2, KCTD11, MBLAC2, USP51, UNC50, ACSL6, LOC100129361, GUCD1, ACTC1, PAN2, CLGN, ORC4, SYNJ2BP, ATXN7L2,
GGPS1, RPSA2, ANKS1A, ARID4B, MYCNOS, ALG3, COX5B, PIP5K1B, HYKK, PDX1, EFTUD2, DNER, TMC7, RAB3A, DKC1, ST7L, LIN7B, AVEN, ELP2, VIRMA, ZC3H3, FBXW4, BAG1, PALS2, STAB1,
DHRS7B, APCDD1L, REPS2, CEP250, ELOF1, ABTB1, GID8, SLC25A23, SNAPC3, HARS2, PRCP, LOC145783, TOP6BL, P2RY2, NABP1, CDH23, DYNLT3, BCO1, PRR12, ANKRD11, AKAP7, ZDHHC8, PHC1, TAFA4, PRKCI,
MBNL3, LEPROT, TMEM60, PNMT, CLXN, CHFR, COMMD6, ASPHD2, SLC46A1, HOOK3, SERTAD2, KIF17, BAP1, TXNDC17, YIF1A, SLC25A40, MYOM2, MASTL, RPL34, ACTR1A, SLC25A42, ACER3, FXYD5, PSMD5, ANXA4,
ZNF836, CHAD, ATAD5, SUMO1, TSTD2, ITPR3, ZRANB2-AS1, CORO2A, AIP, PABIR1, SETBP1, GAL, CABP1, ELMOD3, CRYBA2, SMARCAD1, VKORC1, DMAC1, ZNF326, POLR2J3, EXOSC7, VMA21, VSTM2A, HENMT1, SLC2A8,
NUP160, PLPPR1, XKRX, OSBP2, ZNF641, NSRP1, CLASP1, DYNC2I2, INSYN2B, RPL35A, SRM, GPR39, ONECUT1, GPR27, STRADB, PNMA8A, SWI5, CEP44, FASTK, SEMA5A, PPCDC, BOD1L1, OTUB2, VRK2, DYNC2I1,
ZNF429, MPV17L2, TRPM7, OLIG1, ZNF527, ZBED6, FAM53A, RPP38-DT, EVA1C, MAP3K12, FUT9, POU6F1, ENO1-AS1, GATA6, WASF2, MRPL16, CDADC1, EID2B, P2RX6, PLA2G12A, CHDH, IFT70A, CHCHD7, DNAH7, PTCD2,
ZNF45, SFXN4, ASAP1, CENPF, MXD3, CEP63, ABCB4, ZNF619, HACD2, LINC00115, SH3TC1, MIR4741, TTYH1, ASAH2B, MAN1B1, C1orf174, ME3, ANKRD20A11P, U2SURP, DUSP28, LMLN, CCDC178, TMEM161A, YAF2, ZSCAN22,
GFOD2, ZNF33A, ACAP2, BLOC1S5
